Gene list: GTEx Testis 20-29 vs 70-79
Species: Homo sapiens
Database: Harmonizome dataset GTEx Tissue-Specific Aging Signatures
Description: aging signature described by "GTEx [Tissue] [Background Age] vs [Sample Age]" (Genotype Tissue Expression)
Set type: tissue sample
Association: gene-tissue sample associations by differential expression of gene across tissue samples
Measurement: gene expression by RNA-seq

Increased expression (1):
PTCHD4
